# positive regulation of double-strand break repair

Organism: Homo sapiens
Source: miEAA, miRPathDB GO Biological process mature

microRNAs (2):
hsa-miR-223-3p, hsa-miR-221-3p
